Compounds and their targets, DrugCentral
Organism: Bacillus cereus

fenbendazole: Beta-lactamase 1 (penPC; pIC50 5.222; enzyme)
sulbactam: Beta-lactamase 1 (blaY; pIC50 4.6; enzyme)
tazobactam: Beta-lactamase 1 (penPC; pIC50 6.524; enzyme)
